Organism: Homo sapiens
Source: Harmonizome dataset GO Molecular Function Annotations 2015
Set type: molecular function

Genes (11):
- HMGB2 (high mobility group box 2)
- S100A9 (S100 calcium binding protein A9)
- S100B (S100 calcium binding protein B)
- S100P (S100 calcium binding protein P)
- S100A12 (S100 calcium binding protein A12)
- S100A4 (S100 calcium binding protein A4)
- S100A8 (S100 calcium binding protein A8)
- S100A7 (S100 calcium binding protein A7)
- FPR1 (formyl peptide receptor 1)
- HMGB1 (high mobility group box 1)
- S100A13 (S100 calcium binding protein A13)

Gene set: rage receptor binding
Interacting selectively and non-covalently with the RAGE receptor, the receptor for advanced glycation end-products. (Gene Ontology, GO_0050786)
Link: http://amigo.geneontology.org/amigo/term/GO:0050786
